nuclear chromosome segregation
Homo sapiens, miEAA, miRPathDB GO Biological process mature

microRNAs (17):
hsa-miR-615-3p hsa-miR-155-5p hsa-miR-193b-3p hsa-miR-5683 hsa-miR-101-3p hsa-miR-149-5p hsa-miR-223-3p hsa-miR-21-5p hsa-miR-192-5p hsa-let-7b-5p hsa-miR-186-5p hsa-miR-215-5p hsa-miR-5007-3p hsa-miR-92a-3p hsa-miR-944 hsa-miR-210-3p hsa-miR-885-5p
